posterior midgut development (GO:0007497)
Drosophila melanogaster, FlyEnrichr library GO Biological Process GeneRIF

Set type: genes linked to the term through PubMed papers that mention both

Genes (12):
- HLH54F (HLH54F)
- shg (shotgun)
- drm (drumstick)
- shf (shifted)
- Dad (Daughters against dpp)
- tll (tailless)
- dpp (decapentaplegic)
- Pvr (PDGF- and VEGF-receptor related)
- cad (caudal)
- Ubx (Ultrabithorax)
- Rel (Relish)
- Ggamma1 (G protein gamma subunit 1)
